Disease: non-syndromic X-linked intellectual disability 46
Species: Rattus norvegicus
Database: Rat Genome Database disease ontology annotations
Description: A non-syndromic X-linked intellectual disability characterized by moderate intellectual disability in most patients that has material basis in hemizygous mutation in a region on chromosome Xq25-q26.
Identifier: DOID:0112055
Synonyms: INTELLECTUAL DISABILITY, X-LINKED 46; MRX46; XLID46; X-linked intellectual developmental disorder 46; X-linked mental retardation 46
Parent terms: is a non-syndromic X-linked intellectual disability; is a X-linked recessive disease
Evidence codes: ISO sequence orthology

Genes annotated directly (1):
- Arhgef6 (Rac/Cdc42 guanine nucleotide exchange factor 6): ISO from ClinVar PMID:25741868
